Gene list: positive regulation of endopeptidase activity
Species: Homo sapiens
Database: Harmonizome dataset GO Biological Process Annotations 2015
Description: Any process that increases the frequency, rate or extent of endopeptidase activity, the endohydrolysis of peptide bonds within proteins. (Gene Ontology, GO_0010950)
Link: http://amigo.geneontology.org/amigo/term/GO:0010950
Set type: biological process

Genes (133):
- XDH (xanthine dehydrogenase)
- PMAIP1 (phorbol-12-myristate-13-acetate-induced protein 1)
- ACVR1C (activin A receptor type 1C)
- CCN1 (cellular communication network factor 1)
- ARL6IP5 (ARF like GTPase 6 interacting protein 5)
- MEN1 (menin 1)
- IFT57 (intraflagellar transport 57)
- CIDEB (cell death inducing DFFA like effector b)
- TFAP4 (transcription factor AP-4)
- TNFSF10 (TNF superfamily member 10)
- REST (RE1 silencing transcription factor)
- CCK (cholecystokinin)
- S100A9 (S100 calcium binding protein A9)
- CASP2 (caspase 2)
- CASP1 (caspase 1)
- HSPE1 (heat shock protein family E (Hsp10) member 1)
- SERPINB3 (serpin family B member 3)
- EIF2AK3 (eukaryotic translation initiation factor 2 alpha kinase 3)
- HIP1 (huntingtin interacting protein 1)
- EGLN3 (egl-9 family hypoxia inducible factor 3)
- BAK1 (BCL2 antagonist/killer 1)
- NLRP12 (NLR family pyrin domain containing 12)
- GPER1 (G protein-coupled estrogen receptor 1)
- F3 (coagulation factor III, tissue factor)
- SIRT1 (sirtuin 1)
- DLC1 (DLC1 Rho GTPase activating protein)
- ACER2 (alkaline ceramidase 2)
- MTCH1 (mitochondrial carrier 1)
- PERP (p53 apoptosis effector related to PMP22)
- TRAF2 (TNF receptor associated factor 2)
- DDX3X (DEAD-box helicase 3 X-linked)
- BCL2L13 (BCL2 like 13)
- CASP14 (caspase 14)
- TNFSF15 (TNF superfamily member 15)
- SENP1 (SUMO specific peptidase 1)
- TNFRSF10B (TNF receptor superfamily member 10b)
- PDCD5 (programmed cell death 5)
- FAS (Fas cell surface death receptor)
- FADD (Fas associated via death domain)
- ALOX12 (arachidonate 12-lipoxygenase, 12S type)
- AIM2 (absent in melanoma 2)
- DAP (death associated protein)
- LCK (LCK proto-oncogene, Src family tyrosine kinase)
- SOX7 (SRY-box transcription factor 7)
- DAPK1 (death associated protein kinase 1)
- PSME3 (proteasome activator subunit 3)
- GSN (gelsolin)
- AIFM1 (apoptosis inducing factor mitochondria associated 1)
- CASP7 (caspase 7)
- PSME1 (proteasome activator subunit 1)
- CASP8AP2 (caspase 8 associated protein 2)
- FOXL2 (forkhead box L2)
- PPARG (peroxisome proliferator activated receptor gamma)
- NDUFA13 (NADH:ubiquinone oxidoreductase subunit A13)
- BAX (BCL2 associated X, apoptosis regulator)
- PIDD1 (p53-induced death domain protein 1)
- MUL1 (mitochondrial E3 ubiquitin protein ligase 1)
- COL4A3 (collagen type IV alpha 3 chain)
- HTRA2 (HtrA serine peptidase 2)
- BCAP31 (B cell receptor associated protein 31)
- FASLG (Fas ligand)
- ADRM1 (ADRM1 26S proteasome ubiquitin receptor)
- APAF1 (apoptotic peptidase activating factor 1)
- DIABLO (diablo IAP-binding mitochondrial protein)
- BID (BH3 interacting domain death agonist)
- NLRC4 (NLR family CARD domain containing 4)
- SMAD3 (SMAD family member 3)
- TNF (tumor necrosis factor)
- TNFRSF10A (TNF receptor superfamily member 10a)
- CARD8 (caspase recruitment domain family member 8)
- CTSH (cathepsin H)
- TBC1D10A (TBC1 domain family member 10A)
- NEK5 (NIMA related kinase 5)
- PDCD6 (programmed cell death 6)
- IL24 (interleukin 24)
- CFLAR (CASP8 and FADD like apoptosis regulator)
- MYC (MYC proto-oncogene, bHLH transcription factor)
- BOK (BCL2 family apoptosis regulator BOK)
- MEFV (MEFV innate immunity regulator, pyrin)
- PDCD2 (programmed cell death 2)
- IFI16 (interferon gamma inducible protein 16)
- F2R (coagulation factor II thrombin receptor)
- S100A8 (S100 calcium binding protein A8)
- TRADD (TNFRSF1A associated via death domain)
- NLRP3 (NLR family pyrin domain containing 3)
- PYCARD (PYD and CARD domain containing)
- CR1 (complement C3b/C4b receptor 1 (Knops blood group))
- CCN2 (cellular communication network factor 2)
- PPM1F (protein phosphatase, Mg2+/Mn2+ dependent 1F)
- MAP3K5 (mitogen-activated protein kinase kinase kinase 5)
- MAPK9 (mitogen-activated protein kinase 9)
- CYCS (cytochrome c, somatic)
- BCL10 (BCL10 immune signaling adaptor)
- CDKN1B (cyclin dependent kinase inhibitor 1B)
- SNCA (synuclein alpha)
- BCL2L11 (BCL2 like 11)
- VCP (valosin containing protein)
- UACA (uveal autoantigen with coiled-coil domains and ankyrin repeats)
- HSPD1 (heat shock protein family D (Hsp60) member 1)
- BCL2L10 (BCL2 like 10)
- CASP10 (caspase 10)
- NODAL (nodal growth differentiation factor)
- CASP3 (caspase 3)
- BEX3 (brain expressed X-linked 3)
- RIPK1 (receptor interacting serine/threonine kinase 1)
- NOD1 (nucleotide binding oligomerization domain containing 1)
- RPS27L (ribosomal protein S27 like)
- COA8 (cytochrome c oxidase assembly factor 8)
- PRELID1 (PRELI domain containing 1)
- CYFIP2 (cytoplasmic FMR1 interacting protein 2)
- NLRP1 (NLR family pyrin domain containing 1)
- CRADD (CARD and death domain containing adaptor protein)
- ROBO1 (roundabout guidance receptor 1)
- AKIRIN2 (akirin 2)
- WNT3A (Wnt family member 3A)
- BAD (BCL2 associated agonist of cell death)
- CASP9 (caspase 9)
- JAK2 (Janus kinase 2)
- NLRP2 (NLR family pyrin domain containing 2)
- CASP8 (caspase 8)
- ANP32B (acidic nuclear phosphoprotein 32 family member B)
- PML (PML nuclear body scaffold)
- NKX3-1 (NK3 homeobox 1)
- PICALM (phosphatidylinositol binding clathrin assembly protein)
- SFRP2 (secreted frizzled related protein 2)
- HMGB1 (high mobility group box 1)
- P2RX1 (purinergic receptor P2X 1)
- ASPH (aspartate beta-hydroxylase)
- PSMD14 (proteasome 26S subunit, non-ATPase 14)
- FAM162A (family with sequence similarity 162 member A)
- RACK1 (receptor for activated C kinase 1)
- FIS1 (fission, mitochondrial 1)
- IFI27 (interferon alpha inducible protein 27)
